Abnormal Adipose Tissue Development MP:0011167
Mus musculus, Enrichr library MGI Mammalian Phenotype Level 4 2024

Set type: genes associated with a phenotype
Resource: http://www.informatics.jax.org/

Genes (18):
- Ap1s2 (adaptor-related protein complex 1, sigma 2 subunit)
- Asap1 (ArfGAP with SH3 domain, ankyrin repeat and PH domain1)
- Adig (adipogenin)
- Zfp467 (zinc finger protein 467)
- Mocos (molybdenum cofactor sulfurase)
- Tchp (trichoplein, keratin filament binding)
- Pcna (proliferating cell nuclear antigen)
- Cspg4 (chondroitin sulfate proteoglycan 4)
- Rapgef3 (Rap guanine nucleotide exchange factor (GEF) 3)
- Prkg1 (protein kinase, cGMP-dependent, type I)
- Bscl2 (BSCL2 lipid droplet biogenesis associated, seipin)
- Carm1 (coactivator-associated arginine methyltransferase 1)
- Lpin3 (lipin 3)
- Tle3 (transducin-like enhancer of split 3)
- Zfp217 (zinc finger protein 217)
- Sh3pxd2b (SH3 and PX domains 2B)
- Phf2 (PHD finger protein 2)
- Retsat (retinol saturase (all trans retinol 13,14 reductase))
